GO term: platelet-activating factor acetyltransferase activity
Species: Bos taurus
Database: Gene Ontology annotations
Description: Catalysis of the reaction: 1-radyl-2-acyl-sn-glycero-3-phospholipid + 1-alkyl-2-acetyl-sn-glycero-3-phosphocholine = 1-alkyl-2-lyso-sn-glycero-3-phosphocholine + 1-radyl-2-acetyl-sn-glycero-3-phospholipid.
Identifier: GO:0047179
Synonyms: PAF acetyltransferase activity
Parent terms: is a acetyltransferase activity
Aspect: molecular function
Evidence codes: IBA biological aspect of ancestor; IEA electronic annotation; ISS sequence or structural similarity

Genes annotated directly (3):
- PAFAH1B2 (platelet activating factor acetylhydrolase 1b catalytic subunit 2): enables, IBA
- PAFAH1B3 (platelet activating factor acetylhydrolase 1b catalytic subunit 3): enables, IBA
- PAFAH2 (platelet activating factor acetylhydrolase 2): enables, IEA; ISS
